Organism: Mus musculus
Source: CellMarker 2.0
Tissue: Undefined
Condition: normal

Marker genes (2):
- Cr2 (complement receptor 2): experiment (PMID 34046914)
- Fcer2a (Fc receptor, IgE, low affinity II, alpha polypeptide): experiment (PMID 34046914)

Cell type: Light zone Follicular dendritic cell (LZ-FDCs), Undefined
Papers: Differentiation and activation of fibroblastic reticular cell. Immunological reviews 2021 (PMID 34046914)
